microRNA set: DNA damage response, signal transduction by p53 class mediator resulting in cell cycle arrest (GO:0006977)
Species: Homo sapiens
Database: miEAA, GO Annotations indirect mature

microRNAs (805):
hsa-miR-4281, hsa-miR-2277-3p, hsa-miR-937-5p, hsa-miR-1305, hsa-miR-155-5p, hsa-miR-155-3p, hsa-miR-6133, hsa-miR-6816-5p, hsa-miR-625-3p, hsa-miR-6089, hsa-miR-548aj-5p, hsa-miR-6716-5p, hsa-miR-4287, hsa-miR-4654, hsa-miR-520b-3p, hsa-miR-7110-3p, hsa-miR-6808-5p, hsa-miR-1255b-5p, hsa-miR-3169, hsa-miR-1297, hsa-miR-6887-3p, hsa-miR-4651, hsa-miR-570-3p, hsa-miR-4789-5p, hsa-miR-6884-5p,
hsa-miR-4257, hsa-miR-767-5p, hsa-miR-6805-5p, hsa-miR-4434, hsa-miR-200b-3p, hsa-miR-4269, hsa-miR-7106-5p, hsa-miR-645, hsa-miR-25-3p, hsa-miR-6827-5p, hsa-miR-5010-3p, hsa-miR-6752-3p, hsa-miR-4683, hsa-miR-6803-3p, hsa-miR-526b-5p, hsa-miR-7158-5p, hsa-miR-4659a-3p, hsa-miR-7110-5p, hsa-miR-299-5p, hsa-miR-6731-5p, hsa-miR-758-3p, hsa-miR-5697, hsa-miR-3201, hsa-miR-222-3p, hsa-miR-302c-3p,
hsa-miR-32-5p, hsa-miR-6808-3p, hsa-miR-548o-5p, hsa-miR-130b-3p, hsa-miR-1285-3p, hsa-miR-4433a-3p, hsa-miR-6074, hsa-miR-203a-5p, hsa-miR-6126, hsa-miR-4295, hsa-miR-16-5p, hsa-miR-448, hsa-miR-548ad-5p, hsa-miR-3605-5p, hsa-miR-4793-3p, hsa-miR-3150b-3p, hsa-miR-2110, hsa-miR-4455, hsa-miR-548h-5p, hsa-miR-5582-5p, hsa-miR-6831-5p, hsa-miR-378a-5p, hsa-miR-519b-3p, hsa-let-7f-2-3p, hsa-miR-3170,
hsa-miR-128-3p, hsa-miR-7162-3p, hsa-miR-615-5p, hsa-miR-6818-5p, hsa-miR-518c-3p, hsa-miR-661, hsa-miR-493-5p, hsa-miR-676-5p, hsa-miR-4645-5p, hsa-miR-4697-5p, hsa-miR-3139, hsa-miR-579-3p, hsa-let-7b-3p, hsa-miR-345-5p, hsa-miR-34a-5p, hsa-miR-4736, hsa-miR-6882-3p, hsa-miR-6736-3p, hsa-miR-6787-5p, hsa-miR-1260b, hsa-miR-1468-3p, hsa-miR-641, hsa-miR-655-3p, hsa-miR-4700-3p, hsa-miR-98-5p,
hsa-miR-3617-5p, hsa-miR-372-3p, hsa-miR-519e-3p, hsa-miR-3926, hsa-miR-4731-5p, hsa-miR-6799-5p, hsa-miR-506-3p, hsa-miR-26a-5p, hsa-miR-6866-5p, hsa-miR-374a-5p, hsa-miR-576-5p, hsa-miR-5584-5p, hsa-miR-548ba, hsa-miR-589-3p, hsa-miR-873-5p, hsa-miR-6793-3p, hsa-miR-6759-5p, hsa-miR-608, hsa-miR-7151-5p, hsa-miR-5695, hsa-miR-548b-5p, hsa-miR-4475, hsa-miR-3659, hsa-miR-4700-5p, hsa-miR-6761-5p,
hsa-miR-4776-3p, hsa-miR-548bb-5p, hsa-miR-6785-5p, hsa-miR-3927-3p, hsa-let-7d-5p, hsa-miR-3612, hsa-miR-3196, hsa-miR-7843-5p, hsa-miR-590-3p, hsa-miR-6721-5p, hsa-miR-509-5p, hsa-miR-652-3p, hsa-miR-301b-3p, hsa-miR-127-5p, hsa-miR-3140-3p, hsa-miR-1247-3p, hsa-miR-558, hsa-miR-4488, hsa-let-7f-5p, hsa-miR-6883-5p, hsa-miR-3609, hsa-miR-4666a-3p, hsa-miR-18a-3p, hsa-miR-4756-3p, hsa-miR-6864-3p,
hsa-miR-181a-5p, hsa-miR-133a-3p, hsa-miR-3665, hsa-miR-1277-5p, hsa-miR-181c-5p, hsa-miR-5011-5p, hsa-miR-3689b-3p, hsa-miR-4531, hsa-miR-202-3p, hsa-miR-561-3p, hsa-miR-7150, hsa-miR-1306-5p, hsa-miR-484, hsa-miR-4271, hsa-miR-198, hsa-miR-4721, hsa-miR-339-5p, hsa-miR-1265, hsa-miR-429, hsa-miR-8084, hsa-miR-559, hsa-miR-1185-1-3p, hsa-miR-6797-5p, hsa-miR-214-5p, hsa-miR-5007-3p,
hsa-miR-485-5p, hsa-miR-3666, hsa-miR-6753-3p, hsa-miR-578, hsa-miR-365b-3p, hsa-miR-506-5p, hsa-miR-7109-5p, hsa-miR-4635, hsa-miR-548m, hsa-miR-548an, hsa-miR-767-3p, hsa-miR-548am-5p, hsa-miR-6737-5p, hsa-miR-4743-3p, hsa-miR-543, hsa-miR-6756-5p, hsa-miR-6864-5p, hsa-miR-877-5p, hsa-miR-6790-5p, hsa-miR-522-3p, hsa-miR-663a, hsa-miR-4254, hsa-miR-27b-3p, hsa-miR-544b, hsa-let-7g-5p,
hsa-miR-4276, hsa-miR-6504-3p, hsa-miR-200c-5p, hsa-miR-6759-3p, hsa-miR-383-5p, hsa-miR-6802-5p, hsa-miR-205-3p, hsa-miR-378a-3p, hsa-miR-6873-3p, hsa-miR-4296, hsa-miR-612, hsa-miR-548ac, hsa-miR-421, hsa-miR-6804-3p, hsa-miR-216a-3p, hsa-miR-548n, hsa-miR-4672, hsa-miR-3180-3p, hsa-miR-572, hsa-miR-6880-5p, hsa-miR-3658, hsa-miR-410-3p, hsa-miR-5000-3p, hsa-miR-193b-3p, hsa-miR-4786-5p,
hsa-miR-1197, hsa-miR-892c-5p, hsa-miR-150-3p, hsa-miR-6842-5p, hsa-miR-548am-3p, hsa-miR-1233-5p, hsa-miR-212-3p, hsa-miR-6165, hsa-miR-620, hsa-miR-4778-3p, hsa-miR-483-3p, hsa-miR-223-3p, hsa-miR-500a-3p, hsa-miR-6130, hsa-miR-6854-5p, hsa-miR-4643, hsa-miR-26b-5p, hsa-miR-301a-3p, hsa-miR-3616-3p, hsa-miR-5702, hsa-miR-374c-5p, hsa-miR-3529-3p, hsa-miR-3689c, hsa-miR-650, hsa-miR-3679-5p,
hsa-miR-152-3p, hsa-miR-4685-3p, hsa-miR-6752-5p, hsa-miR-4487, hsa-miR-548at-5p, hsa-miR-335-3p, hsa-miR-583, hsa-miR-3689a-3p, hsa-miR-6874-5p, hsa-miR-708-5p, hsa-miR-1908-5p, hsa-miR-4516, hsa-miR-5587-3p, hsa-miR-1233-3p, hsa-miR-6766-5p, hsa-miR-1827, hsa-miR-30c-5p, hsa-miR-106a-5p, hsa-miR-4311, hsa-miR-1246, hsa-miR-329-5p, hsa-miR-548s, hsa-miR-221-3p, hsa-miR-6873-5p, hsa-miR-20b-5p,
hsa-miR-6887-5p, hsa-miR-548x-5p, hsa-miR-93-5p, hsa-miR-6840-3p, hsa-miR-8055, hsa-miR-4763-3p, hsa-miR-548as-5p, hsa-miR-3125, hsa-miR-4504, hsa-miR-6749-3p, hsa-miR-4697-3p, hsa-miR-892c-3p, hsa-miR-6835-5p, hsa-miR-491-5p, hsa-miR-8078, hsa-miR-367-3p, hsa-miR-548ay-5p, hsa-miR-23b-3p, hsa-miR-4681, hsa-miR-150-5p, hsa-miR-4676-3p, hsa-miR-125b-5p, hsa-miR-153-3p, hsa-miR-1288-3p, hsa-miR-548j-5p,
hsa-miR-6832-5p, hsa-miR-200a-3p, hsa-miR-6893-5p, hsa-miR-638, hsa-miR-3190-5p, hsa-miR-616-5p, hsa-miR-1278, hsa-miR-4464, hsa-miR-3942-3p, hsa-miR-8070, hsa-miR-548i, hsa-miR-4784, hsa-miR-149-3p, hsa-miR-4689, hsa-miR-548q, hsa-miR-4307, hsa-miR-19b-3p, hsa-miR-4673, hsa-miR-4690-3p, hsa-miR-1304-5p, hsa-miR-6819-5p, hsa-let-7a-3p, hsa-miR-4694-3p, hsa-miR-567, hsa-miR-4524b-3p,
hsa-miR-92a-2-5p, hsa-miR-192-3p, hsa-miR-2052, hsa-miR-5088-3p, hsa-miR-4667-5p, hsa-miR-8085, hsa-miR-548d-5p, hsa-miR-4510, hsa-miR-5196-3p, hsa-miR-2115-5p, hsa-miR-3606-5p, hsa-miR-5696, hsa-miR-6803-5p, hsa-miR-30e-3p, hsa-miR-3919, hsa-miR-4282, hsa-miR-22-3p, hsa-miR-194-5p, hsa-miR-6763-5p, hsa-miR-5580-3p, hsa-miR-449a, hsa-miR-3692-3p, hsa-miR-4769-5p, hsa-miR-1303, hsa-miR-4692,
hsa-miR-17-5p, hsa-miR-3620-3p, hsa-miR-6892-5p, hsa-miR-7852-3p, hsa-miR-4648, hsa-miR-4428, hsa-miR-324-5p, hsa-miR-27a-3p, hsa-miR-196b-5p, hsa-miR-513b-3p, hsa-miR-548t-5p, hsa-miR-508-5p, hsa-miR-581, hsa-miR-4533, hsa-miR-6134, hsa-miR-4999-5p, hsa-miR-548w, hsa-miR-6124, hsa-miR-6882-5p, hsa-miR-4747-5p, hsa-miR-6771-5p, hsa-miR-146a-5p, hsa-miR-340-5p, hsa-miR-6847-5p, hsa-miR-1255a,
hsa-miR-1267, hsa-miR-208b-3p, hsa-miR-6828-3p, hsa-miR-2113, hsa-miR-6893-3p, hsa-miR-6502-3p, hsa-miR-6779-5p, hsa-miR-24-3p, hsa-miR-4649-5p, hsa-miR-7850-5p, hsa-miR-548v, hsa-miR-15b-5p, hsa-miR-3672, hsa-miR-1911-3p, hsa-miR-3714, hsa-miR-370-3p, hsa-miR-637, hsa-miR-95-3p, hsa-let-7f-1-3p, hsa-miR-29a-3p, hsa-miR-5680, hsa-miR-6739-5p, hsa-miR-3668, hsa-miR-889-3p, hsa-miR-1910-3p,
hsa-let-7e-5p, hsa-miR-6768-5p, hsa-miR-4310, hsa-miR-130a-3p, hsa-miR-548a-5p, hsa-miR-512-5p, hsa-miR-622, hsa-miR-939-5p, hsa-miR-548aq-5p, hsa-miR-4436a, hsa-miR-4658, hsa-miR-4436b-3p, hsa-miR-1226-3p, hsa-miR-4803, hsa-miR-570-5p, hsa-miR-4458, hsa-miR-101-5p, hsa-miR-125b-1-3p, hsa-miR-6740-5p, hsa-miR-6746-5p, hsa-miR-4650-5p, hsa-miR-6500-5p, hsa-miR-6888-5p, hsa-miR-367-5p, hsa-miR-4652-3p,
hsa-miR-3202, hsa-miR-4724-5p, hsa-miR-193a-3p, hsa-miR-938, hsa-miR-509-3-5p, hsa-miR-5003-5p, hsa-miR-5703, hsa-miR-1909-3p, hsa-miR-7153-3p, hsa-miR-4732-5p, hsa-miR-552-5p, hsa-miR-4695-5p, hsa-miR-145-5p, hsa-miR-6729-5p, hsa-miR-376c-3p, hsa-miR-3681-3p, hsa-miR-30a-3p, hsa-miR-7974, hsa-miR-664b-3p, hsa-miR-7160-5p, hsa-miR-30a-5p, hsa-miR-3165, hsa-miR-5192, hsa-miR-1972, hsa-miR-1293,
hsa-miR-4795-5p, hsa-miR-7704, hsa-miR-6508-3p, hsa-miR-6505-5p, hsa-miR-642a-3p, hsa-miR-4290, hsa-miR-4659b-3p, hsa-miR-148b-3p, hsa-miR-3916, hsa-miR-548ab, hsa-miR-3148, hsa-miR-377-3p, hsa-miR-548ai, hsa-miR-335-5p, hsa-miR-6865-5p, hsa-miR-4465, hsa-miR-1228-3p, hsa-miR-1537-5p, hsa-miR-605-5p, hsa-miR-548z, hsa-miR-124-3p, hsa-miR-3912-5p, hsa-miR-550a-3p, hsa-miR-4265, hsa-miR-5008-5p,
hsa-miR-4728-5p, hsa-miR-185-5p, hsa-miR-4791, hsa-miR-330-5p, hsa-miR-330-3p, hsa-miR-6715b-5p, hsa-miR-6798-5p, hsa-miR-5694, hsa-miR-455-3p, hsa-miR-505-5p, hsa-miR-610, hsa-miR-5701, hsa-miR-8060, hsa-miR-122b-5p, hsa-miR-665, hsa-miR-2467-3p, hsa-miR-192-5p, hsa-miR-4650-3p, hsa-miR-2053, hsa-miR-4483, hsa-miR-4463, hsa-miR-181d-5p, hsa-miR-6871-3p, hsa-miR-3160-3p, hsa-miR-8089,
hsa-miR-93-3p, hsa-miR-6817-3p, hsa-miR-1322, hsa-miR-6841-5p, hsa-miR-7151-3p, hsa-miR-98-3p, hsa-miR-5191, hsa-miR-190a-3p, hsa-miR-6516-5p, hsa-miR-4306, hsa-miR-6858-5p, hsa-miR-6796-5p, hsa-miR-1228-5p, hsa-miR-147a, hsa-miR-8485, hsa-miR-7843-3p, hsa-miR-21-5p, hsa-miR-6765-5p, hsa-miR-18a-5p, hsa-miR-1229-3p, hsa-miR-574-5p, hsa-miR-548h-3p, hsa-miR-6758-3p, hsa-miR-3136-3p, hsa-miR-1252-5p,
hsa-miR-1343-5p, hsa-miR-6780b-5p, hsa-miR-548f-5p, hsa-miR-548c-3p, hsa-miR-6499-3p, hsa-miR-30b-3p, hsa-miR-4505, hsa-miR-6753-5p, hsa-miR-375-3p, hsa-miR-6886-3p, hsa-miR-371b-5p, hsa-miR-6503-5p, hsa-miR-302f, hsa-let-7b-5p, hsa-miR-15a-5p, hsa-miR-454-3p, hsa-miR-4722-5p, hsa-miR-30b-5p, hsa-miR-526b-3p, hsa-miR-4682, hsa-miR-1273h-5p, hsa-miR-373-5p, hsa-miR-4267, hsa-miR-4438, hsa-miR-4766-5p,
hsa-miR-4255, hsa-miR-6127, hsa-miR-4649-3p, hsa-miR-4999-3p, hsa-miR-944, hsa-let-7c-5p, hsa-miR-3145-5p, hsa-miR-660-3p, hsa-miR-3614-5p, hsa-miR-6508-5p, hsa-miR-381-3p, hsa-miR-542-3p, hsa-miR-20a-5p, hsa-miR-4286, hsa-miR-95-5p, hsa-miR-548d-3p, hsa-miR-1185-5p, hsa-miR-4729, hsa-miR-5197-5p, hsa-miR-1248, hsa-miR-3144-3p, hsa-miR-26a-1-3p, hsa-miR-4486, hsa-miR-4725-3p, hsa-miR-3691-3p,
hsa-miR-548ak, hsa-miR-6511a-5p, hsa-miR-4260, hsa-miR-873-3p, hsa-miR-935, hsa-miR-654-5p, hsa-miR-2355-5p, hsa-miR-4268, hsa-miR-940, hsa-miR-4478, hsa-miR-496, hsa-miR-3065-5p, hsa-miR-5581-3p, hsa-miR-455-5p, hsa-miR-5572, hsa-miR-6722-3p, hsa-miR-190a-5p, hsa-miR-654-3p, hsa-miR-548c-5p, hsa-miR-323a-3p, hsa-miR-942-5p, hsa-miR-520h, hsa-miR-29c-3p, hsa-miR-19a-3p, hsa-miR-181b-5p,
hsa-miR-4322, hsa-miR-4470, hsa-miR-196a-5p, hsa-miR-582-5p, hsa-miR-5685, hsa-miR-300, hsa-miR-4289, hsa-miR-648, hsa-miR-5193, hsa-miR-92a-3p, hsa-miR-4711-3p, hsa-miR-519d-3p, hsa-miR-4735-3p, hsa-miR-6815-5p, hsa-miR-214-3p, hsa-miR-5682, hsa-miR-6732-5p, hsa-miR-548aq-3p, hsa-miR-5571-5p, hsa-miR-3180, hsa-miR-6879-5p, hsa-miR-452-5p, hsa-miR-92a-1-5p, hsa-miR-6849-3p, hsa-miR-425-5p,
hsa-miR-3613-3p, hsa-miR-548j-3p, hsa-miR-6780a-5p, hsa-miR-4527, hsa-miR-651-3p, hsa-miR-1288-5p, hsa-miR-342-3p, hsa-miR-328-5p, hsa-miR-548ag, hsa-let-7a-5p, hsa-miR-4747-3p, hsa-miR-4633-3p, hsa-miR-548x-3p, hsa-miR-298, hsa-miR-365a-3p, hsa-miR-520a-3p, hsa-miR-4514, hsa-miR-6512-3p, hsa-miR-6749-5p, hsa-miR-520f-3p, hsa-miR-766-3p, hsa-miR-4266, hsa-miR-548aj-3p, hsa-miR-6734-3p, hsa-miR-7703,
hsa-miR-4454, hsa-miR-4768-3p, hsa-miR-146b-5p, hsa-miR-8071, hsa-miR-4537, hsa-miR-208a-3p, hsa-miR-1249-5p, hsa-miR-3937, hsa-miR-1909-5p, hsa-miR-3910, hsa-miR-4644, hsa-miR-3133, hsa-miR-548e-3p, hsa-miR-8067, hsa-miR-30e-5p, hsa-miR-203a-3p, hsa-miR-3689d, hsa-miR-4529-5p, hsa-miR-187-5p, hsa-miR-4718, hsa-miR-656-3p, hsa-miR-3175, hsa-miR-4742-5p, hsa-miR-323a-5p, hsa-miR-548y,
hsa-miR-29b-3p, hsa-miR-92b-3p, hsa-miR-548au-5p, hsa-miR-548ah-3p, hsa-miR-3147, hsa-miR-224-3p, hsa-miR-6751-5p, hsa-miR-4717-3p, hsa-miR-499a-5p, hsa-miR-449b-3p, hsa-miR-7107-3p, hsa-miR-595, hsa-miR-143-3p, hsa-miR-432-5p, hsa-miR-6885-5p, hsa-miR-8068, hsa-miR-6765-3p, hsa-miR-5196-5p, hsa-miR-3663-3p, hsa-miR-4433b-3p, hsa-miR-151a-5p, hsa-miR-30d-3p, hsa-miR-6855-5p, hsa-miR-1270, hsa-miR-1207-5p,
hsa-miR-548ar-5p, hsa-miR-7155-3p, hsa-miR-657, hsa-miR-18b-5p, hsa-miR-1225-3p, hsa-miR-639, hsa-miR-7157-5p, hsa-miR-4719, hsa-miR-221-5p, hsa-miR-541-3p, hsa-miR-6720-5p, hsa-miR-4797-5p, hsa-miR-3187-3p, hsa-miR-10b-5p, hsa-miR-363-3p, hsa-miR-1825, hsa-miR-219b-5p, hsa-miR-194-3p, hsa-miR-1279, hsa-miR-513a-5p, hsa-miR-548ae-5p, hsa-miR-6851-5p, hsa-miR-4262, hsa-miR-5681a, hsa-miR-28-3p,
hsa-miR-6865-3p, hsa-miR-4418, hsa-miR-4329, hsa-miR-4748, hsa-miR-1264, hsa-miR-1324, hsa-miR-148a-5p, hsa-miR-6500-3p, hsa-miR-548bb-3p, hsa-miR-6801-5p, hsa-miR-548ap-5p, hsa-miR-548g-5p, hsa-miR-1-3p, hsa-miR-200c-3p, hsa-miR-548aw, hsa-miR-30d-5p, hsa-miR-126-3p, hsa-miR-423-3p, hsa-miR-3929, hsa-miR-450a-2-3p, hsa-miR-3117-5p, hsa-miR-302a-3p, hsa-miR-3163, hsa-miR-1185-2-3p, hsa-miR-148a-3p,
hsa-miR-519c-3p, hsa-miR-218-5p, hsa-miR-6735-5p, hsa-miR-106b-5p, hsa-miR-34c-5p, hsa-miR-4632-5p, hsa-miR-6859-5p, hsa-miR-6825-5p, hsa-miR-486-3p, hsa-miR-619-3p, hsa-miR-519a-3p, hsa-miR-219b-3p, hsa-miR-5693, hsa-miR-4500, hsa-miR-6129, hsa-miR-6795-5p, hsa-miR-449b-5p, hsa-miR-33b-3p, hsa-miR-4668-5p, hsa-miR-96-5p, hsa-miR-142-3p, hsa-miR-503-5p, hsa-miR-100-5p, hsa-miR-3680-5p, hsa-miR-182-5p,
hsa-miR-548az-5p, hsa-miR-132-3p, hsa-miR-1237-5p, hsa-miR-548ae-3p, hsa-miR-186-3p, hsa-miR-939-3p, hsa-miR-556-5p, hsa-miR-101-3p, hsa-miR-28-5p, hsa-miR-548ah-5p, hsa-miR-3662, hsa-miR-6879-3p, hsa-miR-642b-3p, hsa-let-7i-5p, hsa-miR-504-5p, hsa-miR-6812-5p, hsa-miR-1296-3p, hsa-miR-6778-5p, hsa-miR-571, hsa-miR-195-5p, hsa-miR-6760-5p, hsa-miR-5787, hsa-miR-4291, hsa-miR-4272, hsa-miR-6501-3p,
hsa-miR-3150a-3p, hsa-miR-8076, hsa-miR-4773, hsa-miR-125a-5p, hsa-miR-515-3p
